Organism: Canis lupus familiaris
Source: Gene Ontology annotations
Aspect: molecular function
Evidence codes: IEA electronic annotation

Genes annotated directly (1):
- PHB1 (prohibitin 1): enables, IEA

GO term: complement component C3a binding
Binding to a C3a product of the complement cascade.
Identifier: GO:0001850
Parent terms: is a complement binding
